Myoblast, Embryo
Mus musculus, CellMarker 2.0

Cell Ontology: CL:0000056
Papers: Unblending of Transcriptional Condensates in Human Repeat Expansion Disease. Cell 2020 (PMID 32386547)
Tissue: Embryo
Condition: normal

Marker genes (2):
- Myod1 (myogenic differentiation 1): experiment (PMID 32386547)
- Myog (myogenin): experiment (PMID 32386547)
